Compound: ROCURONIUM
Species: Homo sapiens
Database: DGIdb

Targets (7):
- ABCB1 (ATP binding cassette subfamily B member 1): PharmGKB
- CHRM2 (cholinergic receptor muscarinic 2): TEND, TdgClinicalTrial
- CHRNA2 (cholinergic receptor nicotinic alpha 2 subunit): TEND, TTD, TdgClinicalTrial
- HTR3A (5-hydroxytryptamine receptor 3A): TdgClinicalTrial
- IAPP (islet amyloid polypeptide): PharmGKB
- RYR1 (ryanodine receptor 1): PharmGKB
- SLCO1B1 (solute carrier organic anion transporter family member 1B1): PharmGKB
